Disease: narcolepsy
Species: Danio rerio
Database: Alliance of Genome Resources disease annotations
Description: A sleep disorder that involves an excessive urge to sleep at inappropriate times, such as while at work.
Identifier: DOID:8986
Synonyms: Gelineau's Syndrome; Gelineau's syndromes; Gelineau Syndrome; Narcoleptic Syndrome; Narcoleptic Syndromes; paroxysmal sleep
Parent terms: is a recurrent hypersomnia
Child terms with annotated genes: autosomal dominant cerebellar ataxia, deafness and narcolepsy (1)
Evidence codes: IEA electronic annotation

Associated genes (14):
- mhc2dcb (major histocompatibility complex class II DCB gene): implicated via orthology, IEA based on HLA-DPB1 (Hsa), HLA-DQB1 (Hsa), HLA-DRB1 (Hsa); IEA based on HLA-DQB1 (Hsa)
- mhc2dab (major histocompatibility complex class II DAB gene): implicated via orthology, IEA based on HLA-DPB1 (Hsa), HLA-DQB1 (Hsa), HLA-DRB1 (Hsa); IEA based on HLA-DQB1 (Hsa)
- mhc2daa (major histocompatibility complex class II DAA gene): implicated via orthology, IEA based on HLA-DQA1 (Hsa)
- mhc2d8.45b1 (major histocompatibility complex class II d8.45b1): implicated via orthology, IEA based on HLA-DPB1 (Hsa), HLA-DQB1 (Hsa), HLA-DRB1 (Hsa); IEA based on HLA-DQB1 (Hsa)
- mhc2dga (major histocompatibility complex class II DGA gene): implicated via orthology, IEA based on HLA-DQA1 (Hsa)
- chkb (choline kinase beta): implicated via orthology, IEA based on CHKB (Hsa)
- atxn3 (ataxin 3): implicated via orthology, IEA based on ATXN3 (Hsa)
- hcrt (hypocretin neuropeptide precursor): implicated via orthology, IEA based on HCRT (Hsa), Hcrt (Mmu) | marker via orthology, IEA based on HCRT (Hsa)
- si:busm1-194e12.8 (si:busm1-194e12.8): implicated via orthology, IEA based on HLA-DQA1 (Hsa)
- zgc:123107 (zgc:123107): implicated via orthology, IEA based on HLA-DQA1 (Hsa)
- mhc2dbb (major histocompatibility complex class II DBB gene): implicated via orthology, IEA based on HLA-DPB1 (Hsa), HLA-DQB1 (Hsa), HLA-DRB1 (Hsa); IEA based on HLA-DQB1 (Hsa)
- hcrtr2 (hypocretin receptor 2): implicated via orthology, IEA based on Hcrtr2 (Mmu)
- mhc2dgb (major histocompatibility complex class II DGB gene): implicated via orthology, IEA based on HLA-DPB1 (Hsa), HLA-DQB1 (Hsa), HLA-DRB1 (Hsa); IEA based on HLA-DQB1 (Hsa)
- cd40lg (CD40 ligand): marker via orthology, IEA based on CD40LG (Hsa)

Further genes annotated to more specific terms (1):
dnmt1
